Organism: Homo sapiens
Source: Harmonizome dataset COMPARTMENTS Curated Protein Localization Evidence Scores
Set type: cellular component
Association: protein-cellular component associations by integrating evidence from manual literature curation
Measurement: association by literature curation

Genes (113):
SIGMAR1, BASP1, SNAP25, SNCA, CIB1, MAPT, APBB1, TIAM2, KPTN, LRRTM1, ZFYVE27, OTX2, USP9X, RAC3, STMN2, MYO5A, DSCAM, IGHMBP2, DPYSL3, CDK5R1, TWF2, FGF13, LAMP5, ALS2, TENM2,
ANG, THY1, TOR1A, DTNBP1, NRSN1, ERC2, APBB2, ADGRL1, GPM6A, IQGAP1, ZPR1, FKBP4, CXADR, PI4K2A, CDK5, COA8, PTPRO, DOCK7, FRMD7, PSEN1, COBL, TRPV4, RASGRF1, RUFY3, SHANK2,
CDKL5, PTK2B, DVL1, PSEN2, STX3, NRXN1, TRPV2, CRP, KATNB1, TMOD2, LMTK1, PCDH9, PPP1R9A, TNK2, ARHGAP4, NTRK2, MYH10, DICER1, ORAI2, MYH14, KATNA1, PAK1, PTCH1, NECTIN1, DCTN2,
STIM1, CHRNA7, SNCB, PARD3, CXCR4, MAP3K12, EPHA4, ITGA3, CALM2, CALM3, CALM1, FKBP15, BOC, ADCY10, DCC, NRP1, PREX1, APC, CHRFAM7A, TSC1, SNX18, NEFL, TSC2, GRM6, EXOC7,
EXOC4, DPYSL2, INPP5J, MAPK8IP1, AMFR, TIMP2, DLG3, SHTN1, PAFAH1B1, CTNND1, GSK3B, TRPM1, TSHZ3

Set: site of polarized growth
Any part of a cell where non-isotropic growth takes place. (Gene Ontology, GO_0030427)
